Organism: Mus musculus
Source: Gene Ontology annotations
Aspect: biological process
Evidence codes: IBA biological aspect of ancestor; IEA electronic annotation; IGI genetic interaction; IMP mutant phenotype; ISO sequence orthology; ISS sequence or structural similarity

Genes annotated directly (9):
- Pllp (plasma membrane proteolipid): involved in, IEA; ISO
- Pmp22: acts upstream of or within, IMP PMID:16405874; IMP PMID:20071523; IMP PMID:20427655; IMP PMID:25453108; 1 more | involved in, IBA
- Mtmr2 (myotubularin related protein 2): acts upstream of or within, IGI with Pikfyve PMID:22028665; IGI with Fig4 (occurs in sciatic nerve) PMID:22028665; IGI with Fig4 (occurs in common peroneal nerve) PMID:22028665; IMP (occurs in sciatic nerve) PMID:22028665; 1 more
- Gpc1 (glypican 1): involved in, ISS; ISO
- Pikfyve (phosphoinositide kinase, FYVE type zinc finger containing): acts upstream of or within, IGI with Mtmr2 PMID:22028665
- Pals1 (protein associated with LIN7 1, MAGUK family member): involved in, ISO; IEA
- Fig4 (FIG4 phosphoinositide 5-phosphatase): acts upstream of or within, IGI with Mtmr2 (occurs in sciatic nerve) PMID:22028665; IGI with Mtmr2 (occurs in common peroneal nerve) PMID:22028665
- Mbp: involved in, ISO
- Tppp (tubulin polymerization promoting protein): involved in, IMP PMID:31522887; ISO; IEA

Further genes annotated to more specific terms (18):
Abca2, Cd9, Ckap5, Cntn1, Cntnap1, Dicer1, Epb41l3, Ercc2, Gnpat, Itgb4, Mag, Mios, Ncmap, Nfasc, Prx, Tenm4, Tlr2, Ugt8a

GO term: myelin assembly
The process in which the wraps of cell membrane that constitute myelin are laid down around an axon in the central or peripheral nervous system.
Identifier: GO:0032288
Synonyms: myelin sheath assembly
Parent terms: is a cellular component assembly involved in morphogenesis; part of myelination
Child terms with annotated genes: paranodal junction assembly (7); central nervous system myelin formation (8); peripheral nervous system myelin formation (4)
